Organism: Mus musculus
Source: singleCellBase
Tissue: Eye

Markers, PMID 32620864 (4):
- Olig2 (oligodendrocyte transcription factor 2)
- Ube2c (ubiquitin-conjugating enzyme E2C)
- Atoh7 (atonal bHLH transcription factor 7)
- Top2a (topoisomerase (DNA) II alpha)

Markers, PMID 31260032 (4):
Atoh7, Neurog2, Olig2, Otx2

Cell type: Neurogenic cells, Eye
Subtypes: Neurogenic; Neurogenic rpcs
Papers: Comprehensive identification of mRNA isoforms reveals the diversity of neural cell-surface molecules with roles in retinal development and disease | Identification of Genes With Enriched Expression in Early Developing Mouse Cone Photoreceptors
